neoplasm by anatomical site
Homo sapiens, Harmonizome dataset HPO Gene-Disease Associations

Neoplasm categorized according to the anatomical site of origin of the neoplasm. (Human Phenotype Ontology, HP_0011793)

Link: http://compbio.charite.de/hpoweb/showterm?id=HP:0011793
Set type: phenotype
Association: gene-phenotype associations by mapping disease genes to disease phenotypes
Measurement: association by data aggregation

Genes (511):
AAGAB, ABCB11, ABCC11, ABCC6, ABL1, ACAN, ACP5, ACTG2, ACVRL1, ADA, AIP, AKT1, ALAD, ALK, ALX3, ALX4, AP2S1, APC, AR, ARHGAP26, ARHGEF12, ARMC5, ASCC1, ASCL1, ASXL1,
ATM, ATP7A, ATR, ATRX, AXIN1, AXIN2, B3GALT6, BAP1, BAX, BCL2, BCL3, BCL6, BCR, BDNF, BIRC3, BLM, BLNK, BMPER, BMPR1A, BRAF, BRCA1, BRCA2, BRIP1, BUB1, BUB1B,
BUB3, CALR, CASP10, CASP8, CBFB, CBL, CC2D2A, CCBE1, CCDC6, CCND1, CD19, CD27, CD79A, CD79B, CD81, CDC73, CDH1, CDK4, CDKN1A, CDKN1B, CDKN1C, CDKN2A, CDKN2B, CDKN2C, CDKN2D,
CEBPA, CEP57, CES1, CHD7, CHEK2, CHRNG, COL11A2, COL14A1, COL1A1, COL2A1, COL4A5, COL5A1, COL5A2, COL7A1, CR2, CREBBP, CRKL, CSF3R, CTC1, CTHRC1, CTNNB1, CTSA, CTSC, CXCR4, CYLD,
CYP27A1, DCC, DCLRE1C, DDB2, DDIT3, DHCR7, DHH, DICER1, DIS3L2, DKC1, DLEC1, DNASE1L3, DOCK8, DPM1, ECE1, ECM1, EDN3, EDNRB, EGFR, EIF2AK4, ELANE, ENG, EP300, EPCAM, ERBB2,
ERCC3, ERCC4, ESCO2, ETV6, EVC, EVC2, EWSR1, EXT1, EXT2, EYA1, FAH, FANCA, FANCB, FANCC, FANCD2, FANCE, FANCF, FANCG, FANCI, FANCL, FANCM, FAT4, FCN3, FERMT1, FGFR2,
FGFR3, FH, FLCN, FLT3, FLT4, FN1, FOXC2, FOXI1, FOXO1, FOXP1, FUZ, G6PC1, GABRD, GATA1, GATA2, GATA4, GBA1, GDF2, GDNF, GFI1, GFI1B, GJB2, GJB3, GJB4, GJB6,
GLI3, GMPS, GNA11, GNAQ, GNAS, GNPTAB, GOLGA5, GPC3, GPC4, GPC6, GPR143, GREM1, H19, HACE1, HAX1, HBB, HDAC4, HFE, HLA-DRB1, HMBS, HMGA2, HNF1A, HOXD13, HPGD, HRAS,
HSPG2, ICOS, IDH1, IDH2, IGF2, IGF2R, IGHM, IGHV4-34, IGLL1, IKBKG, IL2RG, IL7R, ING1, INPP5E, IRF1, IRF4, ITK, ITS, JAG1, JAK2, KARS1, KAT6B, KCNAB2, KCNJ10, KCNQ1OT1,
KDR, KIF11, KIF1B, KIT, KLF6, KLHDC8B, KLLN, KMT2A, KRAS, KRT1, KRT14, KRT16, KRT17, KRT5, KRT6A, KRT6B, KRT9, L1CAM, L2HGDH, LEMD3, LIG4, LIN28B, LIPA, LMNA, LMX1B,
LPP, LRBA, LRRC8A, LRRFIP2, LYL1, MAGT1, MALT1, MAMLD1, MAP3K1, MAP3K8, MAPK1, MBTPS2, MC1R, MCC, MCM4, MDM2, MEN1, MET, MGAT2, MINPP1, MITF, MLF1, MLH1, MLH3, MLLT10,
MMP1, MN1, MNX1, MPL, MS4A1, MSH2, MSH6, MSR1, MT-CO1, MT-CO2, MT-CO3, MT-ND1, MT-ND4, MT-ND5, MT-ND6, MT-TF, MT-TH, MT-TK, MT-TL1, MT-TP, MT-TQ, MT-TS1, MT-TS2, MT-TW, MTAP,
MTM1, MUTYH, MVK, MYB, MYC, MYCN, MYD88, MYH8, NBEAL2, NBN, NCOA4, NDP, NF1, NF2, NFIX, NFKB2, NHP2, NME1, NOD2, NOP10, NOTCH1, NOTCH3, NPM1, NR0B1, NR4A2,
NR4A3, NR5A1, NRAS, NRTN, NSD1, NSD3, NSUN2, NTRK1, NUP214, OCA2, OCRL, OFD1, OGG1, PALB2, PAX3, PAX7, PBX1, PCM1, PDGFB, PDGFRA, PDGFRB, PDGFRL, PHF21A, PHOX2B, PICALM,
PIEZO2, PIGL, PIK3CA, PIK3R1, PLCD1, PMS1, PMS2, PNP, POLA1, POLH, POLR1C, POLR1D, PORCN, POT1, POU6F2, PPM1D, PPP2R1B, PRCC, PRDM16, PRF1, PRKAR1A, PRKCA, PRKCD, PRKN, PTCH1,
PTCH2, PTEN, PTH1R, PTPN11, PTPN12, PTPN3, PTPRJ, RAD21, RAD51C, RAD54B, RAD54L, RAF1, RAG1, RAG2, RARA, RASA1, RASSF1, RB1, RB1CC1, RECQL4, RET, RHBDF2, RMRP, RNF139, RPGRIP1L,
RPL11, RPL15, RPL26, RPL35A, RPL5, RPS10, RPS14, RPS17, RPS19, RPS24, RPS26, RPS29, RPS7, RTEL1, RUNX1, SBDS, SCN9A, SDHA, SDHAF2, SDHB, SDHC, SDHD, SEC23A, SERPINA1, SETBP1,
SF3B1, SFTPA2, SH2B3, SH2D1A, SH3BP2, SH3GL1, SHOX, SKI, SLC25A13, SLC26A2, SLC26A4, SLC37A4, SLC45A2, SLC49A4, SLC67A1, SLCO2A1, SLX4, SMAD4, SMARCB1, SNAI2, SOX10, SOX2, SPINK1, SPRED1, SRD5A3,
SRP72, SRY, SSTR5, STAT3, STK11, STK4, STS, SUFU, TAF15, TAL1, TCF3, TCL1A, TCOF1, TERC, TERT, TET2, TFE3, TFG, TG, TGFBR2, THPO, TINF2, TLX1, TMC6, TMC8,
TMEM67, TNFRSF10B, TNFRSF13B, TNFRSF13C, TNFSF12, TOP2A, TP53, TP63, TREM2, TREX1, TRIM24, TRIM33, TRIM37, TRPS1, TRPV3, TSC1, TSC2, TSG101, TWIST1, TYR, TYROBP, UROD, USB1, VAMP7, VANGL1,
VANGL2, VHL, WAS, WIPF1, WNT10A, WRAP53, WRN, WT1, WWOX, XIAP, XPC
